# abnormal circumvallate papillae morphology

Organism: Mus musculus
Source: Mouse Genome Informatics, Mammalian Phenotype annotations of single-gene genotypes

any structural anomaly of the large papillae, which have multiple taste buds in the trough surrounding the papillae, located near the base and on the dorsal side of the tongue

Genes whose perturbation gives this phenotype (4):
- Ngfr (nerve growth factor receptor (TNFR superfamily, member 16)): Ngfr<tm1Jae>/Ngfr<tm1Jae> PMID:15126035
- Edar (ectodysplasin-A receptor): Edar<dl-J>/Edar<dl-J> PMID:20969842
- Bdnf (brain derived neurotrophic factor): Bdnf<tm1Lfr>/Bdnf<tm1Lfr> PMID:10363708
- Dst (dystonin): Dst<Tg4>/Dst<Tg4> PMID:16289886

Identifier: MP:0006258
Synonyms: abnormal vallate papillae
Parent terms: is a abnormal gustatory papillae morphology
